Organism: Canis lupus familiaris
Source: Gene Ontology annotations
Aspect: molecular function
Evidence codes: IBA biological aspect of ancestor; IEA electronic annotation

Genes annotated directly (3):
- TARS1 (threonyl-tRNA synthetase 1): enables, IEA; IBA
- TARS2 (threonyl-tRNA synthetase 2, mitochondrial): enables, IEA; IBA
- TARS3 (threonyl-tRNA synthetase 3): enables, IEA; IBA

GO term: threonine-tRNA ligase activity
Catalysis of the reaction: ATP + L-threonine + tRNA(Thr) = AMP + diphosphate + L-threonyl-tRNA(Thr).
Identifier: GO:0004829
Synonyms: threonyl-tRNA synthetase activity
Parent terms: is a aminoacyl-tRNA ligase activity
